# GO0005845 mrna cap binding complex

Organism: Mus musculus
Source: miEAA, miRWalk GO mature

microRNAs (5):
- mmu-miR-7b-5p
- mmu-miR-425-5p
- mmu-miR-136-5p
- mmu-miR-30a-3p
- mmu-miR-340-5p
